Phenotype: Congenital hypothyroidism
Organism: Homo sapiens
Source: Human Phenotype Ontology gene annotations
A type of hypothyroidism with congenital onset.
Identifier: HP:0000851
Synonyms: Hypothyroidism, congenital; Underactive thyroid gland from birth
Parent terms: is a Hypothyroidism

Genes with this phenotype in their diseases (33):
- ADAMTSL1 (ADAMTS like 1): Microcephaly-facial dysmorphism-ocular anomalies-multiple congenital anomalies syndrome (ORPHA:521445, frequent)
- ATP6V1B2 (ATPase H+ transporting V1 subunit B2): DOORS syndrome (ORPHA:79500, occasional)
- B3GLCT (beta 3-glucosyltransferase): Peters plus syndrome (ORPHA:709, occasional)
- DOT1L (DOT1 like histone lysine methyltransferase): Nil-Deshwar neurodevelopmental syndrome (OMIM:621265, 1/3)
- DUOX2 (dual oxidase 2): Familial thyroid dyshormonogenesis (ORPHA:95716, frequent); thyroid dyshormonogenesis 6 (OMIM:607200)
- DUOXA2 (dual oxidase maturation factor 2): Familial thyroid dyshormonogenesis (ORPHA:95716, frequent)
- FOXE1 (forkhead box E1): Bamforth-Lazarus syndrome (OMIM:241850, 2/2); Bamforth-Lazarus syndrome (ORPHA:1226, very frequent)
- GATA6 (GATA binding protein 6): Pancreatic hypoplasia-diabetes-congenital heart disease syndrome (ORPHA:2255, occasional)
- GLIS3 (GLIS family zinc finger 3): neonatal diabetes mellitus with congenital hypothyroidism (OMIM:610199, 6/6)
- GNB1 (G protein subunit beta 1): intellectual developmental disorder, autosomal dominant 42 (OMIM:616973, 1/13)
- IYD (iodotyrosine deiodinase): Familial thyroid dyshormonogenesis (ORPHA:95716, frequent)
- KDM6A (lysine demethylase 6A): Kabuki syndrome 1 (OMIM:147920, 3/6)
- KMT2D (lysine methyltransferase 2D): choanal atresia-athelia-hypothyroidism-delayed puberty-short stature syndrome (OMIM:620186, 2/9); Kabuki syndrome 1 (OMIM:147920, 3/6)
- MC2R (melanocortin 2 receptor): Familial glucocorticoid deficiency (ORPHA:361, very rare)
- MRAP (melanocortin 2 receptor accessory protein): Familial glucocorticoid deficiency (ORPHA:361, very rare)
- NKX2-1 (NK2 homeobox 1): Brain-lung-thyroid syndrome (ORPHA:209905, frequent); brain-lung-thyroid syndrome (OMIM:610978)
- NKX2-5 (NK2 homeobox 5): hypothyroidism, congenital, nongoitrous, 5 (OMIM:225250)
- NNT (nicotinamide nucleotide transhydrogenase): Familial glucocorticoid deficiency (ORPHA:361, very rare); glucocorticoid deficiency 4 (OMIM:614736, occasional)
- PAX8 (paired box 8): hypothyroidism, congenital, nongoitrous, 2 (OMIM:218700)
- PDE4D (phosphodiesterase 4D): acrodysostosis 2 with or without hormone resistance (OMIM:614613, occasional)
- PLAA (phospholipase A2 activating protein): neurodevelopmental disorder with progressive microcephaly, spasticity, and brain anomalies (OMIM:617527, 1/7)
- PRKAR1A (protein kinase cAMP-dependent type I regulatory subunit alpha): Acrodysostosis 1 with or without hormone resistance (OMIM:101800, 1/2)
- SLC5A5 (solute carrier family 5 member 5): Familial thyroid dyshormonogenesis (ORPHA:95716, frequent)
- STAR (steroidogenic acute regulatory protein): Familial glucocorticoid deficiency (ORPHA:361, very rare)
- TBC1D24 (TBC1 domain family member 24): DOORS syndrome (ORPHA:79500, occasional)
- TG (thyroglobulin): Familial thyroid dyshormonogenesis (ORPHA:95716, frequent)
- THRA (thyroid hormone receptor alpha): congenital nongoitrous hypothyroidism 6 (OMIM:614450)
- TONSL (tonsoku like, DNA repair protein): spondyloepimetaphyseal dysplasia, sponastrime type (OMIM:271510, very rare)
- TPO (thyroid peroxidase): Familial thyroid dyshormonogenesis (ORPHA:95716, frequent)
- TRAPPC9 (trafficking protein particle complex subunit 9): Intellectual disability-obesity-brain malformations-facial dysmorphism syndrome (ORPHA:352530, very frequent)
- TSHR (thyroid stimulating hormone receptor): Hypothyroidism due to TSH receptor mutations (ORPHA:90673, very frequent)
- TXNRD2 (thioredoxin reductase 2): Familial glucocorticoid deficiency (ORPHA:361, very rare)
- YRDC (yrdC N6-threonylcarbamoyltransferase domain containing): Galloway-Mowat syndrome 10 (OMIM:619609, 3/3)
